Organism: Homo sapiens
Source: miEAA, miRWalk GO mature

microRNAs (38):
hsa-miR-1296-5p hsa-miR-125a-5p hsa-miR-331-3p hsa-miR-27a-3p hsa-miR-324-3p hsa-miR-98-5p hsa-miR-340-5p hsa-miR-519a-3p hsa-miR-346 hsa-miR-26b-5p hsa-miR-181a-5p hsa-let-7a-5p hsa-miR-548a-3p hsa-miR-141-3p hsa-miR-181c-5p hsa-miR-29a-3p hsa-miR-519c-3p hsa-miR-125b-5p hsa-miR-33a-5p hsa-miR-375-3p hsa-miR-15a-5p hsa-miR-1229-3p hsa-miR-21-5p hsa-miR-423-5p hsa-miR-20a-5p
hsa-miR-16-5p hsa-miR-484 hsa-miR-744-5p hsa-miR-423-3p hsa-miR-221-3p hsa-mir-31 hsa-let-7c-5p hsa-miR-320a-3p hsa-miR-24-3p hsa-miR-519b-3p hsa-miR-93-5p hsa-miR-615-3p hsa-miR-30a-5p

microRNA set: GO0017091 au rich element binding
